Gene list: HERC5
Species: Homo sapiens
Database: Harmonizome dataset Pathway Commons Protein-Protein Interactions
Description: HECT and RLD domain containing E3 ubiquitin protein ligase 5. This gene is a member of the HERC family of ubiquitin ligases and encodes a protein with a HECT domain and five RCC1 repeats. Pro-inflammatory cytokines upregulate expression of this gene in endothelial cells. The protein localizes to the cytoplasm and perinuclear region and functions as an interferon-induced E3 protein ligase that mediates ISGylation of protein targets. The gene lies in a cluster of HERC family genes on chromosome 4. [provided by RefSeq, Jul 2008] (NCBI Entrez Gene Database, 51191)
Link: http://www.ncbi.nlm.nih.gov/gene/51191
Set type: interacting protein
Association: protein-protein associations from low-throughput or high-throughput protein-protein interaction data
Measurement: association by data aggregation

Genes (81):
- AGO2 (argonaute RISC catalytic component 2)
- CCNA2 (cyclin A2)
- CCNB1 (cyclin B1)
- CCND1 (cyclin D1)
- CCNE1 (cyclin E1)
- CDKN1A (cyclin dependent kinase inhibitor 1A)
- CTNNB1 (catenin beta 1)
- DHX30 (DExH-box helicase 30)
- DHX9 (DExH-box helicase 9)
- DICER1 (dicer 1, ribonuclease III)
- EBNA1BP2 (EBNA1 binding protein 2)
- EEF1A1 (eukaryotic translation elongation factor 1 alpha 1)
- ERCC2 (ERCC excision repair 2, TFIIH core complex helicase subunit)
- FBL (fibrillarin rRNA 2'-O-methyltransferase)
- FXR1 (FMR1 autosomal homolog 1)
- GEMIN4 (gem nuclear organelle associated protein 4)
- H2AC4 (H2A clustered histone 4)
- HNRNPC (heterogeneous nuclear ribonucleoprotein C)
- HNRNPU (heterogeneous nuclear ribonucleoprotein U)
- HSPA8 (heat shock protein family A (Hsp70) member 8)
- IGF2BP1 (insulin like growth factor 2 mRNA binding protein 1)
- ILF2 (interleukin enhancer binding factor 2)
- IRF3 (interferon regulatory factor 3)
- ISG15 (ISG15 ubiquitin like modifier)
- MATR3 (matrin 3)
- MYBBP1A (MYB binding protein 1a)
- NME2 (NME/NM23 nucleoside diphosphate kinase 2)
- NPM1 (nucleophosmin 1)
- NUDCD2 (NudC domain containing 2)
- PABPC1 (poly(A) binding protein cytoplasmic 1)
- PHB2 (prohibitin 2)
- PITX2 (paired like homeodomain 2)
- PRMT5 (protein arginine methyltransferase 5)
- RBM4 (RNA binding motif protein 4)
- RIGI (RNA sensor RIG-I)
- RPL10A (ribosomal protein L10a)
- RPL11 (ribosomal protein L11)
- RPL12 (ribosomal protein L12)
- RPL13A (ribosomal protein L13a)
- RPL15 (ribosomal protein L15)
- RPL18 (ribosomal protein L18)
- RPL18A (ribosomal protein L18a)
- RPL21 (ribosomal protein L21)
- RPL23 (ribosomal protein L23)
- RPL24 (ribosomal protein L24)
- RPL26 (ribosomal protein L26)
- RPL27 (ribosomal protein L27)
- RPL27A (ribosomal protein L27a)
- RPL28 (ribosomal protein L28)
- RPL3 (ribosomal protein L3)
- RPL35 (ribosomal protein L35)
- RPL35A (ribosomal protein L35a)
- RPL37A (ribosomal protein L37a)
- RPL4 (ribosomal protein L4)
- RPL6 (ribosomal protein L6)
- RPL7 (ribosomal protein L7)
- RPL7A (ribosomal protein L7a)
- RPL8 (ribosomal protein L8)
- RPLP0 (ribosomal protein lateral stalk subunit P0)
- RPS13 (ribosomal protein S13)
- RPS15A (ribosomal protein S15a)
- RPS2 (ribosomal protein S2)
- RPS20 (ribosomal protein S20)
- RPS26 (ribosomal protein S26)
- RPS27L (ribosomal protein S27 like)
- RPS3 (ribosomal protein S3)
- RPS9 (ribosomal protein S9)
- SF3B3 (splicing factor 3b subunit 3)
- SIRT7 (sirtuin 7)
- SLC25A5 (solute carrier family 25 member 5)
- SMAD4 (SMAD family member 4)
- STK38 (serine/threonine kinase 38)
- STOML2 (stomatin like 2)
- SYNE1 (spectrin repeat containing nuclear envelope protein 1)
- TXNRD1 (thioredoxin reductase 1)
- UBA52 (ubiquitin A-52 residue ribosomal protein fusion product 1)
- UBC (ubiquitin C)
- UBE2D1 (ubiquitin conjugating enzyme E2 D1)
- UBE2E1 (ubiquitin conjugating enzyme E2 E1)
- UBE2E2 (ubiquitin conjugating enzyme E2 E2)
- UBE2E3 (ubiquitin conjugating enzyme E2 E3)
